Organism: Schizosaccharomyces pombe
Source: PomBase single-locus phenotype annotations

Genes whose perturbation gives this phenotype (1):
- rga2 (putative Rho-type GTPase-activating protein Rga2): rga2delta (deletion, microscopy) PMID:30639107

Further genes annotated to more specific terms (3):
- atf1 (Atf-CREB family transcription factor Atf1)
- gef1 (RhoGEF for Cdc42 (Gef1))
- tor2 (TORC1 serine/threonine protein kinase Tor2)

Phenotype: thin cell
A cell morphology phenotype in which a cell has a smaller diameter (thickness; width) than normal.
Identifier: FYPO:0001879
Synonyms: decreased cell diameter; decreased cell thickness; decreased cell width
Parent terms: is a abnormal cell shape; is a abnormal cell size
Child terms with annotated genes: viable thin vegetative cell (4)
